GO term: negative regulation of interleukin-1 beta production
Species: Gallus gallus
Database: Gene Ontology annotations
Description: Any process that stops, prevents, or reduces the frequency, rate, or extent of interleukin-1 beta production.
Identifier: GO:0032691
Synonyms: down regulation of interleukin-1 beta production; down-regulation of interleukin-1 beta production; downregulation of interleukin-1 beta production; negative regulation of IL-1 beta production
Parent terms: is a regulation of interleukin-1 beta production; is a negative regulation of interleukin-1 production
Regulates: negatively regulates interleukin-1 beta production
Aspect: biological process
Evidence codes: IBA biological aspect of ancestor; IEA electronic annotation

Genes annotated directly (1):
- SERPINB1 (serpin family B member 1): involved in, IBA; IEA

Genes annotated directly: involved in, IEA (8):
- APOA1 (apolipoprotein AI)
- CPTP (ceramide-1-phosphate transfer protein)
- FFAR4 (free fatty acid receptor 4)
- GHRL (ghrelin/obestatin prepropeptide)
- GHSR (growth hormone secretagogue receptor)
- IGF1 (insulin like growth factor 1)
- TNFAIP3 (TNF alpha induced protein 3)
- ZC3H12A (zinc finger CCCH-type containing 12A)
